# Nucleoplasm (subcellular location) (part 2 of 2)

Organism: Homo sapiens
Source: Human Protein Atlas

Genes, continued:
MYO18B, MYO1A, MYO1E, MYO1G, MYO5C, MYO6, MYOCD, MYOD1, MYOG, MYOZ2, MYPN, MYPOP, MYRF, MYRIP, MYSM1, MYT1, MZF1, MZT2B, N4BP1, N4BP2, N4BP2L2, N4BP3, NAA11, NAA35, NAA38,
NAA40, NAALAD2, NAALADL2, NAB1, NAB2, NABP1, NABP2, NACAD, NACC1, NADK, NAE1, NAF1, NAGK, NAIF1, NANOG, NANOGP8, NANOS1, NANOS3, NANS, NAP1L3, NAP1L4, NAP1L5, NAPRT, NARF, NARS2,
NASP, NAT16, NAT9, NAV2, NAXE, NBEAL1, NBN, NBPF3, NBPF4, NBPF6, NBR1, NCAPD2, NCAPD3, NCAPG2, NCAPH, NCAPH2, NCBP1, NCBP2, NCKIPSD, NCLN, NCOA1, NCOA2, NCOA3, NCOA5, NCOA6,
NCOA7, NCOR1, NCOR2, NDC80, NDN, NDOR1, NDP, NDRG2, NDUFA6, NDUFA9, NDUFAF4, NDUFB2, NDUFB4, NDUFB5, NDUFB6, NDUFV2, NECAB1, NEDD1, NEDD4, NEDD8, NEDD8-MDP1, NEDD9, NEFH, NEFL, NEIL1,
NEIL2, NEIL3, NEK1, NEK10, NEK11, NEK2, NEK5, NEK6, NEK7, NELFA, NELFB, NELFCD, NELFE, NEMF, NEMP1, NEMP2, NEO1, NET1, NEU3, NEUROD4, NEUROG1, NEUROG3, NEXMIF, NF1, NF2,
NFAT5, NFATC1, NFATC2, NFATC2IP, NFATC3, NFE2, NFE2L1, NFE2L2, NFE2L3, NFIA, NFIB, NFIC, NFIX, NFKB1, NFKB2, NFKBIB, NFKBIE, NFKBIL1, NFRKB, NFS1, NFU1, NFX1, NFXL1, NFYA, NFYB,
NFYC, NGDN, NGFR, NGRN, NHEJ1, NHLH2, NHLRC1, NHLRC2, NHSL1, NHSL2, NHSL3, NIBAN2, NICN1, NINL, NIP7, NIPAL3, NIPBL, NISCH, NKAP, NKAPL, NKIRAS2, NKPD1, NKRF, NKTR, NKX2-5,
NKX2-6, NKX2-8, NKX3-1, NKX3-2, NKX6-1, NLE1, NLK, NLRP1, NLRP10, NMD3, NME7, NME8, NMI, NMNAT1, NMRAL1, NMRK1, NMRK2, NOC3L, NOC4L, NOCT, NOL12, NOL3, NOL4, NOL4L, NOL6,
NONO, NOP14, NOP58, NOP9, NOPCHAP1, NOS1, NOS1AP, NOSIP, NOTCH1, NOTCH2, NOTCH3, NOTO, NOVA1, NOVA2, NPAP1, NPAS1, NPAS2, NPAS3, NPAS4, NPAT, NPDC1, NPEPL1, NPHP3, NPHP4, NPIPA1,
NPIPA2, NPIPA3, NPIPA5, NPIPA6, NPIPA7, NPIPA8, NPIPA9, NPIPB11, NPIPB12, NPIPB13, NPIPB15, NPIPB2, NPIPB3, NPIPB4, NPIPB5, NPIPB6, NPIPB7, NPIPB8, NPIPB9, NPLOC4, NPM1, NPM2, NPNT, NPR1, NPTXR,
NQO2, NR0B2, NR1D2, NR1H2, NR1H3, NR1H4, NR1I2, NR1I3, NR2C1, NR2C2, NR2C2AP, NR2F1, NR2F2, NR3C1, NR3C2, NR4A1, NR5A1, NR6A1, NRARP, NRBF2, NRCAM, NRDC, NRDE2, NRF1, NRG1,
NRG2, NRIP1, NRIP2, NRK, NRL, NRP2, NRSN2, NRXN1, NSA2, NSD1, NSD2, NSD3, NSFL1C, NSMCE1, NSMCE2, NSMCE4A, NSMF, NSRP1, NSUN2, NSUN5, NT5C1B, NT5C1B-RDH14, NT5C3A, NT5DC1, NT5E,
NTAN1, NTAQ1, NTMT1, NTN1, NUAK1, NUAK2, NUB1, NUBP2, NUCKS1, NUCLEOLIN, NUDCD1, NUDT15, NUDT16, NUDT17, NUDT18, NUDT2, NUDT22, NUDT5, NUDT7, NUF2, NUFIP1, NUFIP2, NUGGC, NUMA1, NUP107,
NUP188, NUP35, NUP37, NUP42, NUP43, NUP50, NUP54, NUP62, NUP85, NUP88, NUPR1, NUSAP1, NXF1, NXF3, NXPE3, NXT1, NXT2, NYAP2, NYNRIN, OAF, OARD1, OAS1, OAS3, OASL, OAT,
OAZ3, OBI1, ODAM, ODR4, OGFOD1, OGFOD2, OGFOD3, OGFR, OGFRL1, OGG1, OGT, OLFM1, OLFM2, OLFM4, OLFML2A, OLIG2, OLR1, OMA1, ONECUT1, ONECUT2, ONECUT3, OPA1, OPA3, OPHN1, OPN3,
OPRK1, OR13C2, OR13C5, OR13C9, ORAI2, ORAI3, ORC1, ORC2, ORC3, ORC4, ORC5, ORC6, OSBP, OSBPL10, OSBPL11, OSBPL1A, OSBPL7, OSCAR, OSGEP, OSGIN1, OSR2, OSTM1, OTP, OTUD3, OTUD5,
OTUD6B, OTX1, OTX2, OVCA2, OVOL1, OVOL2, OVOL3, OXNAD1, P3H2, P3R3URF-PIK3R3, PAAF1, PABIR1, PABIR2, PABIR3, PABPN1, PACRGL, PACS1, PACSIN1, PADI1, PADI3, PAF1, PAGE1, PAGE3, PAK2, PAK5,
PAK6, PALB2, PALM, PALM3, PALS1, PAM16, PAOX, PAPOLA, PAPOLB, PAPOLG, PAPSS1, PARG, PARK7, PARM1, PARP1, PARP11, PARP12, PARP2, PARP3, PARP4, PARP8, PARP9, PARPBP, PATZ1, PAX2,
PAX3, PAX5, PAX6, PAX8, PAX9, PAXBP1, PAXIP1, PAXX, PBDC1, PBOV1, PBRM1, PBX1, PBX2, PBX3, PBXIP1, PCBD1, PCBP1, PCBP2, PCBP3, PCDH1, PCDH10, PCDH15, PCDH9, PCDHA3, PCDHA4,
PCDHAC1, PCDHAC2, PCDHB1, PCDHB15, PCDHB2, PCDHB6, PCDHGA1, PCDHGA10, PCDHGA11, PCDHGA12, PCDHGA2, PCDHGA3, PCDHGA4, PCDHGA5, PCDHGA6, PCDHGA7, PCDHGA8, PCDHGA9, PCDHGB1, PCDHGB2, PCDHGB3, PCDHGB4, PCDHGB5, PCDHGB6, PCDHGB7,
PCDHGC4, PCDHGC5, PCED1A, PCF11, PCGF1, PCGF2, PCGF3, PCGF5, PCID2, PCIF1, PCMTD1, PCMTD2, PCNA, PCNP, PCNX1, PCOLCE2, PCP4, PCP4L1, PCTP, PCYOX1L, PCYT1A, PCYT2, PDCD2, PDCD4, PDCD5,
PDCD6, PDCL, PDCL3, PDE11A, PDE1A, PDE4D, PDE7B, PDE8B, PDE9A, PDF, PDGFRA, PDGFRL, PDHB, PDHX, PDIK1L, PDK2, PDLIM5, PDP1, PDS5A, PDS5B, PDX1, PDXK, PDZD7, PDZK1, PDZRN3,
PEA15, PEAR1, PEDS1-UBE2V1, PEF1, PEG10, PEG3, PELI1, PELI2, PELI3, PELO, PELP1, PEPD, PER1, PER2, PERM1, PES1, PEX11B, PEX2, PEX3, PEX7, PFDN2, PFDN6, PFKFB2, PFKFB3, PGAM1,
PGAM2, PGAM4, PGAP6, PGBD1, PGBD4, PGBD5, PGBDF, PGC, PGCKA1, PGD, PGF, PGGT1B, PGLS, PGLYRP1, PGM3, PHACTR3, PHAX, PHC1, PHC2, PHC3, PHF1, PHF10, PHF11, PHF12, PHF14,
PHF2, PHF20, PHF20L1, PHF21A, PHF21B, PHF23, PHF3, PHF5A, PHF6, PHF7, PHF8, PHGDH, PHIP, PHKA2, PHLDA1, PHLDB1, PHOSPHO2, PHOX2A, PHOX2B, PHPT1, PHTF2, PHYHIP, PI4KA, PIANP, PIAS1,
PIAS2, PIAS3, PIAS4, PIERCE1, PIF1, PIGL, PIGO, PIGQ, PIGU, PIGX, PIH1D2, PIK3AP1, PIK3C2A, PIK3C2B, PIK3CB, PIK3R3, PIK3R6, PIM1, PIMREG, PIN1, PIN4, PINX1, PIP4K2B, PIP4K2C, PIP5K1A,
PIP5K1B, PIP5K1C, PIR, PITPNC1, PITX2, PIWIL4, PJA1, PKIG, PKMYT1, PKN2, PKNOX1, PKNOX2, PKP1, PKP2, PKP3, PLA2G15, PLA2G4F, PLAA, PLAAT5, PLAC8L1, PLAG1, PLAGL2, PLCB3, PLCB4, PLCG2,
PLCXD2, PLD3, PLEKHA1, PLEKHA2, PLEKHA5, PLEKHA7, PLEKHA8, PLEKHG1, PLEKHG2, PLEKHG4B, PLEKHG5, PLEKHH2, PLEKHO2, PLK2, PLOD1, PLPP4, PLPP6, PLPP7, PLPPR1, PLPPR2, PLPPR3, PLRG1, PLSCR1, PLSCR2, PLSCR4,
PLXNA1, PM20D2, PMF1, PMF1-BGLAP, PMFBP1, PMM2, PMS1, PMS2, PNKP, PNMA1, PNMA8A, PNO1, PNPLA2, PNPLA8, PNPO, PNRC1, PNRC2, POC1B, POF1B, POFUT3, POGK, POGLUT2, POGLUT3, POGZ, POLA1,
POLA2, POLD1, POLD2, POLD3, POLE, POLE2, POLE3, POLE4, POLH, POLK, POLL, POLM, POLN, POLQ, POLR1A, POLR1C, POLR1D, POLR1E, POLR1F, POLR1G, POLR2A, POLR2B, POLR2C, POLR2D, POLR2E,
POLR2F, POLR2G, POLR2H, POLR2I, POLR2J, POLR2J2, POLR2J3, POLR2J3-UPK3BL2, POLR2L, POLR2M, POLR3A, POLR3C, POLR3D, POLR3E, POLR3F, POLR3G, POLR3H, POLR3K, POM121, POM121C, POMT2, POMZP3, POP4, POP5, POR,
POT1, POU1F1, POU2AF2, POU2AF3, POU2F1, POU2F2, POU2F3, POU3F1, POU3F2, POU3F3, POU3F4, POU4F3, POU5F1, POU5F1B, POU5F2, PP2D1, PPARG, PPARGC1A, PPARGC1B, PPDPF, PPHLN1, PPIB, PPID, PPIL2, PPIL3,
PPIL4, PPL, PPM1D, PPM1E, PPM1F, PPM1G, PPM1H, PPM1L, PPME1, PPP1CA, PPP1CB, PPP1CC, PPP1R10, PPP1R13B, PPP1R14A, PPP1R18, PPP1R1C, PPP1R2, PPP1R21, PPP1R26, PPP1R2B, PPP1R35, PPP1R3C, PPP1R3F, PPP1R8,
PPP2CB, PPP2R3B, PPP2R3C, PPP2R5C, PPP2R5D, PPP3CA, PPP3CB, PPP3CC, PPP4C, PPP4R2, PPP4R3A, PPP4R3B, PPP6R3, PPRC1, PQBP1, PRAC1, PRAME, PRAMEF12, PRC1, PRDM1, PRDM10, PRDM12, PRDM13, PRDM14, PRDM15,
PRDM16, PRDM2, PRDM4, PRDM5, PRDM6, PRDM8, PRELID1, PRELID2, PRELID3B, PRICKLE1, PRIM2, PRIMPOL, PRKAA2, PRKAB1, PRKAB2, PRKAG1, PRKAG2, PRKAG3, PRKCB, PRKD2, PRKD3, PRKDC, PRKRA, PRKX, PRM1,
PRMT1, PRMT2, PRMT5, PRMT6, PRMT7, PRMT9, PROB1, PRODH, PRODH2, PROM2, PRORP, PROSER1, PROX1, PRPF3, PRPF31, PRPF38A, PRPF39, PRPF40B, PRPF6, PRPF8, PRPSAP2, PRR13, PRR14, PRR14L, PRR16,
PRR19, PRR22, PRR23A, PRR23B, PRR23C, PRR23E, PRR3, PRR36, PRR7, PRR9, PRRC2A, PRRG1, PRRG2, PRRT3, PRRT4, PRRX1, PRRX2, PRTFDC1, PRXL2B, PSD3, PSEN1, PSIP1, PSKH2, PSMA1, PSMA4,
PSMA6, PSMB1, PSMB2, PSMB4, PSMB5, PSMB6, PSMB7, PSMC1, PSMC3, PSMC3IP, PSMC4, PSMC6, PSMD1, PSMD11, PSMD12, PSMD14, PSMD2, PSMD3, PSMD4, PSMD5, PSMD7, PSME2, PSME3, PSME3IP1, PSME4,
PSMG1, PSMG2, PSMG4, PSORS1C1, PSPC1, PSRC1, PTAFR, PTBP1, PTBP2, PTBP3, PTDSS1, PTEN, PTER, PTF1A, PTGES3, PTGR3, PTHLH, PTK6, PTMA, PTMS, PTOV1, PTPA, PTPDC1, PTPN11, PTPN14,
PTPN2, PTPN22, PTPN23, PTPN4, PTPN6, PTPRA, PTPRC, PTPRD, PTPRJ, PTRHD1, PTTG1IP, PUDP, PUF60, PUM1, PURB, PURG, PUS1, PUS10, PUS3, PUS7, PVALB, PVR, PWWP2A, PWWP2B, PWWP3A,
PXDNL, PYCARD, PYDC2, PYGO1, PYGO2, PYHIN1, PYM1, PYURF, QKI, QRICH1, QRICH2, QSER1, QSOX2, R3HCC1, R3HCC1L, R3HDM1, R3HDM2, R3HDM4, R3HDML, RAB11FIP2, RAB29, RAB34, RAB3A, RAB3GAP1, RAB3IP,
RAB5A, RAB8A, RAB9A, RAC1, RACGAP1, RACK1, RAD1, RAD17, RAD18, RAD21, RAD23A, RAD23B, RAD50, RAD51AP1, RAD51B, RAD51C, RAD54B, RAD54L, RAD54L2, RAD9A, RADIL, RAE1, RAG1, RAG2, RAI1,
RAI14, RALBP1, RALGDS, RALGPS2, RALY, RALYL, RAMAC, RAMACL, RAMP1, RAN, RANBP17, RANBP2, RANBP3, RANBP3L, RANBP9, RANGRF, RAPGEF5, RAPGEFL1, RARA, RARB, RARG, RARS1, RASAL3, RASD1, RASGEF1B,
RASGRP4, RASSF2, RASSF4, RASSF6, RAVER1, RAVER2, RAX2, RB1, RBAK, RBBP4, RBBP5, RBBP7, RBBP8, RBBP8NL, RBBP9, RBFOX1, RBFOX2, RBFOX3, RBIS, RBKS, RBL1, RBL2, RBM11, RBM12, RBM12B,
RBM14, RBM14-RBM4, RBM15, RBM15B, RBM17, RBM18, RBM20, RBM22, RBM23, RBM24, RBM3, RBM33, RBM34, RBM38, RBM39, RBM4, RBM42, RBM43, RBM45, RBM47, RBM48, RBM4B, RBM5, RBM7, RBMS2,
RBMX, RBMXL1, RBMY1A1, RBMY1B, RBMY1D, RBMY1E, RBMY1F, RBMY1J, RBP1, RBPJ, RBPMS, RBX1, RCAN2, RCBTB1, RCBTB2, RCC1, RCHY1, RCL1, RCOR1, RCOR2, RCOR3, RDH14, RDH8, RDX, REC8,
RECQL, RECQL4, RECQL5, RELB, RELT, REPIN1, RERE, RERG, RERGL, REST, RETREG3, REV3L, REXO1, REXO4, RFC1, RFC2, RFC3, RFC4, RFC5, RFESD, RFNG, RFWD3, RFX1, RFX2, RFX3,
RFX4, RFX5, RFX7, RFX8, RFXANK, RGCC, RGL1, RGL2, RGL3, RGMA, RGMB, RGS10, RGS12, RGS14, RGS6, RGS9, RHBDL1, RHBG, RHCE, RHD, RHEBL1, RHOBTB1, RHOF, RHOJ, RHOXF1,
RHOXF2, RHOXF2B, RHPN1, RIF1, RIIAD1, RILPL1, RIMBP2, RIMKLB, RIMOC1, RIMS3, RIMS4, RING1, RINL, RIOX2, RIPOR3, RIT2, RITA1, RLBP1, RLF, RLIM, RMC1, RMI1, RMND5A, RMP64, RNASE1,
RNASEH1, RNASEH2A, RNASEH2B, RNASEH2C, RNASEK-C17orf49, RNF10, RNF111, RNF113A, RNF121, RNF126, RNF13, RNF14, RNF141, RNF145, RNF146, RNF166, RNF168, RNF169, RNF181, RNF182, RNF187, RNF2, RNF20, RNF208, RNF212B,
RNF216, RNF220, RNF224, RNF25, RNF26, RNF34, RNF38, RNF4, RNF40, RNF41, RNF44, RNF7, RNF8, RNFT2, RNGTT, RNH1, RNMT, RNPC3, RNPEPL1, RNPS1, RO60, ROM1, ROPN1L, RORB, RP2,
RP9, RPA1, RPA2, RPA4, RPAIN, RPAP1, RPE, RPEL1, RPF2, RPIA, RPL18A, RPL22, RPL22L1, RPL27, RPP14, RPP25, RPP25L, RPP30, RPP40, RPRD1A, RPRD1B, RPRD2, RPS19, RPS19BP1, RPS6KA1,
RPS6KA2, RPS6KA3, RPS6KA4, RPS6KA5, RPS6KA6, RPS6KB1, RPS6KL1, RPUSD1, RPUSD2, RPUSD3, RPUSD4, RRAD, RRAGC, RRAGD, RRM2, RRM2B, RRP15, RRP1B, RRP36, RRP7A, RRP8, RRP9, RSBN1, RSC1A1, RSF1,
RSKR, RSL24D1, RSRP1, RTCA, RTCB, RTEL1, RTF1, RTF2, RTKN, RTKN2, RTL3, RTL4, RTL5, RTN4RL1, RTP4, RTRAF, RUBCN, RUFY2, RUNX1, RUNX1T1, RUNX2, RUNX3, RUSC1, RUSF1, RUVBL1,
RUVBL2, RXRA, RXRB, RXRG, RXYLT1, RYBP, RYR2, S100A1, S100A11, S100A13, S100A2, S100A4, S100A5, S100B, S100P, S100Z, SAAL1, SACK1A, SACK1F, SACM1L, SAE1, SAFB, SAFB2, SAGE1, SALL1,
SALL2, SALL4, SAMD1, SAMD10, SAMD11, SAMD14, SAMD15, SAMHD1, SAMSN1, SANBR, SAP18, SAP30, SAP30BP, SAP30L, SAPCD2, SARS2, SART3, SASH1, SASH3, SATB1, SATB2, SATL1, SAXO4, SBDS, SBF2,
SBNO1, SC5D, SCAF1, SCAF11, SCAF4, SCAF8, SCAI, SCAMP1, SCAND3, SCAPER, SCARF2, SCEL, SCFD2, SCHIP1, SCMH1, SCML1, SCML4, SCN1A, SCN5A, SCNM1, SCNN1G, SCOC, SCP2, SCRIB, SCRN2,
SCRT2, SDAD1, SDC3, SDCBP, SDCBP2, SDHAF4, SDHB, SDR39U1, SEC13, SEC14L1, SEC14L2, SEC14L6, SEC22C, SEC24B, SEC31B, SECISBP2, SECISBP2L, SELENOH, SELENOK, SELENOM, SELENOP, SEMA3E, SEMA4B, SEMA4D, SEMA6A,
SENP1, SENP3, SENP6, SENP7, SENP8, SEPHS1, SEPHS2, SEPTIN3, SEPTIN5, SERF2, SERGEF, SERINC2, SERPINA10, SERPINB10, SERPINB9, SERTAD1, SERTAD2, SERTAD4, SESN1, SESN3, SET, SETBP1, SETD1B, SETD5, SETD6,
SETD9, SETDB1, SETDB2, SETSIP, SETX, SF1, SF3A1, SF3A2, SF3A3, SF3B3, SF3B5, SF3B6, SFMBT1, SFMBT2, SFN, SFPQ, SFR1, SFSWAP, SFT2D1, SFXN4, SFXN5, SGCE, SGF29, SGK2, SGK3,
SGMS1, SGMS2, SGO1, SGO2, SGPP1, SGSM2, SGTA, SGTB, SH2B1, SH2B3, SH2D3A, SH2D7, SH3BGRL2, SH3BP5, SH3BP5L, SH3D19, SH3GLB2, SH3PXD2B, SH3RF2, SH3RF3, SH3TC1, SH3TC2, SH3YL1, SHANK2, SHANK3,
SHB, SHC3, SHE, SHF, SHFL, SHISA2, SHISA6, SHLD2, SHLD3, SHMT1, SHOC1, SHOC2, SHOX, SHPK, SHPRH, SHQ1, SHROOM4, SHTN1, SIAH1, SIAH2, SIAH3, SIGLEC11, SIGLEC15, SIK1, SIK2,
SIM2, SIMC1, SIN3A, SIN3B, SINHCAF, SIPA1, SIPA1L2, SIPA1L3, SIRT1, SIRT2, SIRT6, SIRT7, SIVA1, SIX1, SIX2, SIX3, SIX4, SIX5, SIX6, SKAP1, SKAP2, SKI, SKIC2, SKIC3, SKIC8,
SKIDA1, SKIL, SKOR1, SKP1, SKP2, SLA2, SLBP, SLC10A5, SLC12A1, SLC12A4, SLC12A8, SLC13A5, SLC15A1, SLC16A7, SLC16A9, SLC17A9, SLC19A3, SLC22A23, SLC23A3, SLC25A10, SLC25A18, SLC25A22, SLC25A30, SLC25A32, SLC25A36,
SLC25A44, SLC26A11, SLC2A11, SLC30A3, SLC30A5, SLC34A1, SLC34A2, SLC35E2B, SLC35F1, SLC35F6, SLC35H1, SLC38A12, SLC38A7, SLC39A10, SLC39A11, SLC39A5, SLC39A6, SLC39A7, SLC3A2, SLC40A1, SLC43A3, SLC44A1, SLC45A3, SLC4A11, SLC4A1AP,
SLC4A3, SLC5A11, SLC5A12, SLC66A2, SLC6A11, SLC6A13, SLC6A9, SLC71A2, SLC75A1, SLC7A10, SLC7A14, SLC7A4, SLC7A6OS, SLC8A1, SLC8A3, SLC9A1, SLC9A4, SLC9B2, SLCO4C1, SLF1, SLF2, SLFN11, SLFN5, SLTM, SLU7,
SLX1A, SLX1B, SLX4, SLX9, SMAD1, SMAD2, SMAD3, SMAD4, SMAD5, SMAD6, SMAD7, SMAD9, SMAGP, SMAP2, SMARCA1, SMARCA2, SMARCA4, SMARCA5, SMARCAD1, SMARCAL1, SMARCB1, SMARCC1, SMARCC2, SMARCD1, SMARCD2,
SMARCD3, SMARCE1, SMC1A, SMC1B, SMC2, SMC3, SMC6, SMCHD1, SMCR8, SMDT1, SMG1, SMG8, SMIM13, SMIM18, SMIM2, SMIM20, SMIM22, SMIM24, SMIM26, SMNDC1, SMOX, SMPDL3A, SMTN, SMTNL2, SMUG1,
SMURF1, SMYD3, SMYD4, SMYD5, SNAI1, SNAI2, SNAI3, SNAPC1, SNAPC2, SNAPC3, SNAPC4, SNAPC5, SNCAIP, SNF8, SNIP1, SNORC, SNRK, SNRNP200, SNRNP25, SNRNP27, SNRNP48, SNRNP70, SNRPA, SNRPA1, SNRPB,
SNRPC, SNRPD3, SNRPG, SNRPN, SNTB2, SNTG2, SNUPN, SNW1, SNX10, SNX20, SNX22, SNX30, SNX31, SOBP, SOCS1, SOCS4, SOCS5, SOD1, SOS2, SOX10, SOX11, SOX12, SOX13, SOX15, SOX17,
SOX18, SOX2, SOX21, SOX3, SOX30, SOX4, SOX5, SOX6, SOX8, SOX9, SP1, SP100, SP110, SP140L, SP2, SP3, SP4, SP5, SP6, SP8, SPAG7, SPAG8, SPANXA1, SPANXA2, SPANXB1,
SPANXC, SPANXD, SPANXN2, SPANXN3, SPAST, SPATA12, SPATA13, SPATA17, SPATA18, SPATA2, SPATA24, SPATA2L, SPATA31H1, SPATA33, SPATA4, SPATA6, SPATS1, SPC24, SPDEF, SPDYA, SPECC1, SPEN, SPHK2, SPI1, SPIDR,
SPIN1, SPIN2A, SPIN2B, SPIN3, SPIN4, SPINK13, SPINK4, SPINK9, SPINT1, SPIRE1, SPIRE2, SPMIP3, SPMIP4, SPMIP6, SPOCD1, SPPL2B, SPR, SPRED1, SPRED2, SPRED3, SPRR4, SPRTN, SPRY1, SPRYD3, SPRYD4,
SPSB4, SPTBN4, SPTY2D1, SRA1, SRARP, SRCAP, SREBF1, SREBF2, SREK1, SREK1IP1, SRF, SRI, SRM, SRP14, SRPK1, SRPK2, SRRT, SRSF1, SRSF10, SRSF2, SRSF3, SRSF5, SRSF7, SRSF8, SRSF9,
SS18, SS18L1, SS18L2, SSB, SSBP2, SSBP3, SSBP4, SSC5D, SSH1, SSNA1, SSPN, SSRP1, SSTR2, SSU72, SSX1, SSX2, SSX2B, SSX3, SSX4, SSX4B, SSX5, SSX7, ST14, ST6GAL2, ST6GALNAC1,
ST6GALNAC3, ST6GALNAC4, ST7, ST8SIA2, STAB1, STAC, STAC3, STAG1, STAG2, STAG3, STAM2, STAMBP, STARD13, STARD3, STAT1, STAT3, STAT4, STAT5A, STAT6, STAU2, STEAP4, STEEP1, STH, STIL, STING1,
STIP1, STK10, STK11, STK16, STK17B, STK26, STK32B, STK33, STK35, STK39, STK4, STK40, STN1, STON1-GTF2A1L, STOX1, STOX2, STPG1, STPG4, STRADA, STRADB, STRN, STUB1, STX12, STX5, STX6,
STXBP1, STXBP3, STYK1, STYX, STYXL2, SUB1, SUFU, SUGP1, SUGP2, SULT1B1, SUMO1, SUMO2, SUMO3, SUMO4, SUN3, SUPT16H, SUPT3H, SUPT4H1, SUPT5H, SUPT6H, SUPT7L, SURF2, SURF6, SUSD1, SUZ12,
SV2C, SVBP, SWI5, SWSAP1, SYAP1, SYCE1, SYCE2, SYCE3, SYCP2, SYCP2L, SYDE1, SYMPK, SYN2, SYNCRIP, SYNE1, SYNGAP1, SYNJ1, SYNPR, SYT10, SYT17, SYTL2, SYVN1, SZRD1, SZT2, TACC2,
TADA1, TADA3, TAF1, TAF10, TAF11, TAF13, TAF15, TAF1A, TAF1B, TAF1C, TAF1D, TAF3, TAF4, TAF4B, TAF5, TAF6, TAF6L, TAF7, TAF7L, TAF8, TAF9, TAF9B, TAGLN, TAL1, TAOK2,
TAPT1, TARBP2, TARDBP, TARS2, TAS2R5, TASL, TASOR, TASOR2, TATDN1, TATDN3, TAX1BP1, TBC1D12, TBC1D14, TBC1D19, TBC1D2, TBC1D22A, TBC1D22B, TBC1D28, TBC1D8, TBC1D9B, TBCK, TBK1, TBKBP1, TBL1X, TBL1XR1,
TBL1Y, TBP, TBPL1, TBX10, TBX15, TBX18, TBX2, TBX3, TBX5, TBX6, TBXT, TC2N, TCEA1, TCEA2, TCEA3, TCEAL1, TCEAL3, TCEAL5, TCEAL6, TCEAL7, TCEAL8, TCEAL9, TCEANC2, TCERG1, TCERG1L,
TCF12, TCF19, TCF20, TCF21, TCF3, TCF4, TCF7, TCF7L1, TCF7L2, TCFL5, TCIM, TCL1A, TCTN1, TDG, TDP1, TDP2, TDRD3, TDRD7, TEAD1, TEAD2, TEAD4, TECPR2, TEDC1, TEDC2, TEN1,
TENM1, TENM3, TENT4A, TENT5A, TENT5C, TEP1, TERB1, TERB2, TERF2, TERF2IP, TERT, TESC, TESK2, TESMIN, TET1, TET2, TET3, TEX10, TEX13C, TEX15, TEX2, TEX261, TEX52, TEX55, TEX9,
TFAP2A, TFAP2B, TFAP2C, TFAP2D, TFAP4, TFCP2, TFDP1, TFDP2, TFDP3, TFE3, TFEC, TFF3, TFIP11, TFPT, TGDS, TGFB3, TGIF1, TGIF2, TGIF2LX, TGOLN2, THAP1, THAP10, THAP11, THAP2, THAP3,
THAP4, THAP5, THAP6, THAP7, THAP8, THBD, THEMIS, THEMIS2, THOC2, THOC3, THOC5, THOC6, THRSP, THSD7B, THTPA, THUMPD2, THY1, THYN1, TIA1, TIAL1, TIAM1, TIAM2, TICAM1, TICRR, TIFA,
TIGD1, TIGD3, TIGD4, TIGD6, TIMELESS, TIMM17A, TIMM29, TIMM50, TIMMDC1, TIPE3, TIRAP, TJP2, TJP3, TKFC, TKT, TLE1, TLE3, TLE4, TLE5, TLK1, TLK2, TLNRD1, TLR2, TLR5, TLX2,
TLX3, TM2D1, TM2D2, TM2D3, TM4SF5, TM7SF3, TMA16, TMA7, TMA7B, TMC5, TMCO6, TMEM100, TMEM101, TMEM116, TMEM121B, TMEM126A, TMEM132E, TMEM14A, TMEM154, TMEM175, TMEM176B, TMEM178A, TMEM182, TMEM183A, TMEM184A,
TMEM184B, TMEM184C, TMEM192, TMEM196, TMEM201, TMEM205, TMEM215, TMEM221, TMEM223, TMEM233, TMEM250, TMEM254, TMEM255A, TMEM255B, TMEM267, TMEM276-ZFTRAF1, TMEM35B, TMEM38A, TMEM39A, TMEM41A, TMEM42, TMEM45B, TMEM51, TMEM52, TMEM62,
TMEM69, TMEM70, TMEM74B, TMEM82, TMEM86A, TMEM92, TMEM94, TMEM98, TMOD2, TMPPE, TMPRSS13, TMPRSS5, TMSB4X, TMTC1, TMUB1, TMX2, TNFAIP2, TNFAIP8, TNFRSF11B, TNFRSF19, TNFRSF25, TNFSF15, TNFSF4, TNIK, TNIP1,
TNIP2, TNIP3, TNKS, TNNC1, TNNC2, TNNI1, TNNT1, TNNT2, TNPO1, TNPO2, TNPO3, TNRC18, TNRC6A, TNRC6C, TOB1, TOE1, TOGARAM2, TOLLIP, TONSL, TOP1, TOP2A, TOP2B, TOP3B, TOPBP1, TOPORS,
TOR4A, TOX, TOX2, TOX3, TOX4, TP53, TP53BP1, TP63, TP73, TPBG, TPI1, TPRG1, TPX2, TRA2A, TRA2B, TRABD, TRABD2B, TRAF1, TRAF4, TRAFD1, TRAK1, TRAK2, TRANK1, TRAPPC12, TRAPPC13,
TRAPPC2, TRAPPC2B, TRAPPC9, TRDN, TRERF1, TRIAP1, TRIB2, TRIB3, TRIM11, TRIM21, TRIM22, TRIM24, TRIM25, TRIM26, TRIM27, TRIM28, TRIM29, TRIM33, TRIM35, TRIM41, TRIM45, TRIM49D1, TRIM49D2, TRIM56, TRIM60,
TRIM65, TRIM66, TRIM68, TRIM7, TRIM72, TRIM8, TRIP10, TRIP13, TRIP4, TRIR, TRMO, TRMT1, TRMT10A, TRMT10B, TRMT10C, TRMT112, TRMT13, TRMT1L, TRMT2A, TRMT2B, TRMT5, TRMT6, TRMT9B, TRNAU1AP, TRPM4,
TRPM7, TRPS1, TRRAP, TSACC, TSC22D1, TSEN15, TSEN2, TSEN34, TSEN54, TSFM, TSHZ1, TSHZ2, TSHZ3, TSKU, TSLIG2, TSLIG3B, TSLIG3C, TSN, TSNAX, TSNAXIP1, TSPAN1, TSPAN13, TSPAN2, TSPAN3, TSPAN31,
TSPAN32, TSPAN5, TSPAN9, TSPYL1, TSPYL6, TSR1, TSR2, TSSC4, TSSK3, TSTD2, TTBK1, TTC13, TTC14, TTC21A, TTC24, TTC3, TTC31, TTC32, TTC33, TTC36, TTC39C, TTC5, TTC9B, TTC9C, TTI1,
TTI2, TTL, TTLL12, TTLL9, TTYH1, TUBD1, TUBGCP2, TULP3, TUSC1, TUT1, TUT7, TWIST2, TXK, TXLNA, TXN, TXNL4A, TXNL4B, TXNRD1, TXNRD3, TYSND1, TYW1, TYW1B, TYW2, U2AF1, U2AF1L4,
U2AF2, U2SURP, UACA, UAP1, UBA1, UBA2, UBA3, UBA52, UBA6, UBA7, UBALD1, UBASH3A, UBASH3B, UBD, UBE2A, UBE2B, UBE2E1, UBE2E2, UBE2G1, UBE2I, UBE2L3, UBE2L5, UBE2M, UBE2N, UBE2NL,
UBE2O, UBE2Q1, UBE2QL1, UBE2R2, UBE2S, UBE2T, UBE2V1, UBE2V2, UBE2Z, UBE3A, UBFD1, UBL4A, UBL7, UBLCP1, UBN1, UBN2, UBOX5, UBP1, UBQLN1, UBQLN4, UBR1, UBR2, UBR3, UBR4, UBR5,
UBR7, UBXN1, UBXN2B, UBXN7, UBXN8, UCHL1, UCHL3, UCHL5, UCK1, UCK2, UCP3, UEVLD, UFD1, UFSP2, UGDH, UGP2, UGT3A2, UHMK1, UHRF1, UHRF2, UIMC1, UMAD1, UNC13B, UNC79, UNC93B1,
UNCX, UNG, UPF1, UPF3A, UPF3B, UPP1, UPP2, UPRT, UQCC1, UQCC3, UQCC5, URI1, URM1, UROD, UROS, USB1, USF1, USF2, USF3, USH1G, USP1, USP10, USP11, USP12, USP13,
USP15, USP16, USP20, USP21, USP24, USP26, USP27X, USP28, USP3, USP33, USP35, USP37, USP38, USP39, USP4, USP42, USP43, USP45, USP48, USP5, USP7, USP8, UTP11, UTP18, UTRN,
UTY, UVSSA, VAMP5, VAMP8, VASH1, VASN, VAX1, VCF1, VCP, VDR, VEPH1, VEZF1, VEZT, VGLL1, VGLL4, VHL, VIRMA, VN1R1, VPS13D, VPS33A, VPS37A, VPS37C, VPS54, VPS9D1, VRK1,
VRK3, VRTN, VSIG10L, VSIG2, VSTM4, VTA1, VWA3B, VWA5A, VWA5B2, VWCE, WAC, WAPL, WASHC4, WBP11, WBP1L, WBP2, WBP4, WDFY4, WDHD1, WDR13, WDR18, WDR19, WDR25, WDR26, WDR27,
WDR3, WDR33, WDR4, WDR41, WDR45B, WDR49, WDR5, WDR55, WDR5B, WDR7, WDR74, WDR77, WDR81, WDR83, WDR86, WDR88, WDSUB1, WEE2, WIPI1, WIPI2, WIZ, WNT2B, WRAP53, WRNIP1, WSCD1,
WSCD2, WT1, WWOX, WWTR1, XAB2, XAF1, XAGE1A, XAGE1B, XAGE5, XDH, XIAP, XIRP1, XIRP2, XK, XPA, XPC, XPO1, XPO4, XPO5, XPO6, XPOT, XRCC1, XRCC2, XRCC3, XRCC4,
XRCC5, XRCC6, XRN2, XRRA1, YAF2, YAP1, YBEY, YEATS2, YEATS4, YIPF1, YIPF3, YIPF5, YJU2, YOD1, YPEL5, YTHDC1, YTHDC2, YWHAH, YWHAQ, YWHAZ, YY1, YY2, ZAR1L, ZBED1, ZBED3,
ZBED4, ZBED5, ZBED6, ZBED8, ZBTB1, ZBTB10, ZBTB11, ZBTB12, ZBTB14, ZBTB18, ZBTB2, ZBTB20, ZBTB21, ZBTB22, ZBTB24, ZBTB25, ZBTB33, ZBTB34, ZBTB35, ZBTB37, ZBTB38, ZBTB4, ZBTB40, ZBTB41, ZBTB42,
ZBTB43, ZBTB44, ZBTB46, ZBTB47, ZBTB48, ZBTB49, ZBTB5, ZBTB6, ZBTB7A, ZBTB7B, ZBTB8B, ZBTB9, ZC3H12A, ZC3H12D, ZC3H13, ZC3H3, ZC3H4, ZC3H6, ZC3H8, ZC3HC1, ZCCHC10, ZCCHC2, ZCCHC24, ZCCHC8, ZCCHC9,
ZDBF2, ZDHHC12, ZDHHC16, ZDHHC23, ZDHHC5, ZDHHC8, ZEB1, ZEB2, ZFAND2B, ZFAND3, ZFAND5, ZFAND6, ZFAT, ZFC3H1, ZFHX2, ZFHX3, ZFHX4, ZFP1, ZFP28, ZFP3, ZFP37, ZFP41, ZFP62, ZFP64, ZFP69,
ZFP69B, ZFP82, ZFP91, ZFPM1, ZFPM2, ZFR, ZFR2, ZFTRAF1, ZFX, ZFY, ZFYVE27, ZFYVE28, ZG16B, ZGLP1, ZGPAT, ZGRF1, ZHX1, ZHX1-C8orf76, ZHX2, ZHX3, ZIC1, ZIC3, ZIC4, ZIC5, ZKSCAN1,
ZKSCAN2, ZKSCAN3, ZKSCAN4, ZKSCAN8, ZMAT1, ZMAT2, ZMAT3, ZMAT4, ZMAT5, ZMIZ1, ZMIZ2, ZMYM1, ZMYM2, ZMYM3, ZMYM4, ZMYM5, ZMYM6, ZMYND11, ZMYND12, ZMYND8, ZNF10, ZNF106, ZNF112, ZNF114, ZNF12,
ZNF121, ZNF124, ZNF133, ZNF134, ZNF14, ZNF140, ZNF142, ZNF143, ZNF148, ZNF154, ZNF155, ZNF157, ZNF16, ZNF18, ZNF180, ZNF181, ZNF182, ZNF184, ZNF195, ZNF197, ZNF2, ZNF20, ZNF205, ZNF207, ZNF212,
ZNF213, ZNF214, ZNF215, ZNF219, ZNF22, ZNF222, ZNF223, ZNF224, ZNF225, ZNF232, ZNF233, ZNF235, ZNF236, ZNF239, ZNF24, ZNF248, ZNF25, ZNF251, ZNF256, ZNF260, ZNF263, ZNF264, ZNF266, ZNF267, ZNF273,
ZNF274, ZNF276, ZNF277, ZNF280A, ZNF280B, ZNF280C, ZNF280D, ZNF281, ZNF282, ZNF283, ZNF292, ZNF296, ZNF3, ZNF30, ZNF300, ZNF302, ZNF317, ZNF318, ZNF319, ZNF32, ZNF320, ZNF322, ZNF324, ZNF326, ZNF329,
ZNF331, ZNF333, ZNF334, ZNF335, ZNF34, ZNF341, ZNF343, ZNF346, ZNF35, ZNF350, ZNF354A, ZNF354B, ZNF354C, ZNF358, ZNF362, ZNF366, ZNF367, ZNF383, ZNF384, ZNF385A, ZNF394, ZNF395, ZNF398, ZNF407, ZNF41,
ZNF410, ZNF414, ZNF416, ZNF417, ZNF418, ZNF419, ZNF420, ZNF423, ZNF425, ZNF426, ZNF429, ZNF432, ZNF436, ZNF438, ZNF439, ZNF44, ZNF440, ZNF443, ZNF444, ZNF445, ZNF449, ZNF45, ZNF451, ZNF460, ZNF461,
ZNF462, ZNF469, ZNF470, ZNF471, ZNF473, ZNF474, ZNF480, ZNF484, ZNF487, ZNF488, ZNF496, ZNF497, ZNF500, ZNF503, ZNF510, ZNF511, ZNF511-PRAP1, ZNF512, ZNF512B, ZNF514, ZNF516, ZNF517, ZNF518A, ZNF518B, ZNF521,
ZNF524, ZNF526, ZNF529, ZNF532, ZNF536, ZNF540, ZNF541, ZNF543, ZNF544, ZNF546, ZNF548, ZNF549, ZNF551, ZNF552, ZNF554, ZNF556, ZNF557, ZNF559, ZNF560, ZNF561, ZNF562, ZNF565, ZNF566, ZNF567, ZNF568,
ZNF569, ZNF570, ZNF571, ZNF574, ZNF575, ZNF576, ZNF577, ZNF579, ZNF580, ZNF581, ZNF582, ZNF585B, ZNF587, ZNF587B, ZNF589, ZNF592, ZNF593, ZNF594, ZNF597, ZNF599, ZNF605, ZNF606, ZNF607, ZNF608, ZNF609,
ZNF610, ZNF613, ZNF614, ZNF618, ZNF619, ZNF622, ZNF623, ZNF625, ZNF626, ZNF627, ZNF628, ZNF629, ZNF630, ZNF638, ZNF639, ZNF641, ZNF646, ZNF652, ZNF653, ZNF654, ZNF655, ZNF658, ZNF664, ZNF667, ZNF668,
ZNF670, ZNF671, ZNF672, ZNF674, ZNF677, ZNF678, ZNF680, ZNF684, ZNF687, ZNF688, ZNF689, ZNF69, ZNF691, ZNF692, ZNF696, ZNF697, ZNF700, ZNF701, ZNF704, ZNF707, ZNF709, ZNF71, ZNF710, ZNF711, ZNF717,
ZNF727, ZNF736, ZNF74, ZNF740, ZNF746, ZNF749, ZNF75A, ZNF75D, ZNF76, ZNF763, ZNF768, ZNF77, ZNF770, ZNF771, ZNF773, ZNF776, ZNF777, ZNF778, ZNF780A, ZNF780B, ZNF782, ZNF784, ZNF786, ZNF787, ZNF789,
ZNF79, ZNF791, ZNF792, ZNF793, ZNF799, ZNF8, ZNF80, ZNF805, ZNF814, ZNF816-ZNF321P, ZNF821, ZNF827, ZNF829, ZNF83, ZNF830, ZNF839, ZNF84, ZNF843, ZNF85, ZNF850, ZNF860, ZNF865, ZNF875, ZNF878, ZNF879,
ZNF880, ZNF891, ZNF90, ZNF92, ZNHIT1, ZNRF2, ZPLD1, ZRANB1, ZRANB2, ZRANB3, ZSCAN1, ZSCAN10, ZSCAN12, ZSCAN16, ZSCAN18, ZSCAN2, ZSCAN20, ZSCAN25, ZSCAN26, ZSCAN29, ZSCAN30, ZSCAN31, ZSCAN32, ZSCAN9, ZSWIM9,
ZUP1, ZWINT, ZXDA, ZXDB, ZYG11A, ZZEF1, ZZZ3
